eyelid
Homo sapiens, Harmonizome dataset TISSUES Text-mining Tissue Protein Expression Evidence Scores

Either of the movable folds of skin and muscle that can be closed over the eyeball. (BRENDA Tissue and Enzyme Source Ontology, BTO_0002241)

Set type: tissue
Association: protein-tissue associations from automated text-mining of biomedical literature
Measurement: association by text-mining

Genes (725):
MBD5 FOXL2 MUC5B LAX1 MUC16 PABPN1 KRT12 KRT4 KRT3 DCXR CD79A MUC4 MUC1 REV1 FOXP2 ICAM1 CD4 MUC7 LYZ RNGTT DOCK8 ECM1 FRAS1 IFNA2 KRT7
PIP CD68 MMP9 FREM1 TCOF1 MAP3K1 LCN1 DNAJC15 RNASE3 ALB PAX6 MMP3 DR1 SRCIN1 KRT20 FOXC2 TSPO CCL11 TP53 LACRT LYVE1 MALT1 FN1 CETN2 PITX1
HS3ST6 KRT13 TAC1 NGF LTF CAPN14 FREM2 TNF TGFB1 KRT15 HLA-C IL1B MS4A14 ZCCHC14 MMP1 ODR4 CMA1 ABCG2 IVL PRSS21 AK2 EPX KRT14 LCE5A MUC2
HBA2 HBA1 MUC19 PLG FAR1 AQP5 MLANA PTCH1 TFF1 HRH1 TIMP1 KERA TIMP2 TFF3 MAPDA PTGDS PLIN2 COL7A1 CD5 CD34 EGFR PTGER3 TNC MMP2 GRHL3
NOTCH1 TGFB2 PTGER4 PCNA VCAM1 DSCR8 LAMA3 DEFB4A ENO2 FREM3 CASQ1 TFF2 CDH1 TGM1 VEGFA P2RY2 CCL20 DHX9 ZFHX4 ACE IL1A FGF10 CAMP HGD KRT33A
CDKN2A COL17A1 KRT1 ITGAM IL11 KCTD5 CENPL RBM12 NF1 FGF2 CLEC2A KMT2B DNASE1L1 JUN VIP GPR135 LHFPL5 DEFB103B RET SCN4A ALDH3A1 HS2ST1 CXCL11 S100A7 IL4
AQP3 FLG DNPH1 TSHR CALCA LAMB4 CLN3 CAPN13 ATP8B3 SPRR1B CD55 TWNK ALPG ALPL ALPP DEFB103A ZMYM5 C6orf15 LUM S100A9 POLG CCND1 KRT8 CCL5 CRP
CLN5 KLF5 CXCL10 CASP3 NPS FLNA TGIF1 ADSL FOXC1 GJA1 TTR LGR4 FBN1 GLB1 DEFB1 SYP TRIM37 HSPD1 ST3GAL2 CCR5 CXCR3 PIGG PDPN KLF16 DNTT
LSS KRT19 SHH CXCL8 INS IL13 PRCD DKK2 PPT1 MCOLN1 CCN2 ALS2CL KIF21A GRHL2 HAS3 ERBB3 CMPK2 CD44 CASQ2 HSPG2 EMC3 SPRR1A KLF4 IL6 RXFP2
CHIA YBX2 AATF KRT5 PTPRC ZMIZ2 MSH2 RREB1 B3GAT1 HERC3 BRI3BP IGHE FAR2 MUC17 UPK1B IL4R MMP7 DSG3 MUC15 NFKBIZ RNF135 S100A11 PRTN3 KLHL20 RDH16
CXCL9 F8 NDUFS3 UROS IFNA1 S100A8 LRAT PLAU TLR2 HLA-DRB1 FGFR2 PTAFR TMEM26 WDHD1 NR3C1 OSR2 TLR4 TLR3 TACR1 RTP4 TSLP TLR9 NARF SNX9 IFNA7
THBS1 IL2RA GCNT3 HEXA PHYHIP MUC13 SFN AIRE SERPING1 COL18A1 GALNT6 EVC ITGAE CLN6 FLT4 WDFY2 CCIN BCL6 TGFBR2 TMC6 INHBB BCL10 GAPDH TIMP3 MMD
BCL2 PGR FGF1 SMAD7 NPY TAS1R1 CECR2 GPR148 S100A6 ALOX15B SPG7 CRTAC1 MIB1 TAF8 TRDMT1 PPCDC MYH7B FOS MB XPO4 ERBB2 MASTL CLCN1 KLF12 CASP5
B2M SMAD2 SCD5 P2RX7 CRYGS MKI67 CD59 ITGAX C1QBP CD46 ACHE APCDD1 NRN1 ACSM3 AR LIF ATXN10 NCAM1 PITX2 BCL2L11 LAMB2 BLTP1 PTGFR GPR32 HRNR
VRK2 EXTL2 MMP12 SMC3 ITGA4 CRYAA HRAS DYNLT4 SLC7A3 CD163 BCHE PIK3C2A CCL13 IL2 SST RNASE2 SAG TSC22D1 IL5 TLR10 TF PRG4 ELOVL3 AQP4 OR5AC2
STAT6 IPO13 HBEGF SLCO2A1 PDC PRRC2A ITGAL TNFAIP6 EDA2R ICAM3 UBE2D3 CSF2 CD22 SOD2 MID2 MRPL49 BAX TOB1 MUC6 FTL KRT16 CDH15 PTCH2 DSP CD40
LTBP1 NFU1 CDK5RAP1 PTGS2 MRAP TACSTD2 SHE BCAN PRAMEF6 MSRB1 TNFRSF1A ANXA5 AP2B1 LOC102724852 CD80 CD40LG PER2 ST3GAL1 FBLN2 CHRNG FBXO11 PCCB KIT CHST14 LARS1
SHOX CHMP1A CHRM2 CD19 IKBKG ALX3 MOGAT1 CXCL5 PPARG ELN MYH2 DDX17 RARS1 MMP14 VWF CADM1 FBLN5 FGF7 MXD3 THBS4 NID1 SDF4 OIT3 ENO1 ALDH1A1
CCR3 MPO NDP GTF2H4 PLAT GSN DUSP22 GJB4 FTH1 PER1 BTF3 PIDD1 ERBB4 FASLG PDGFRA F3 TIA1 SPDEF MUC20 DBH SPRR2A BMP5 FOXP3 IL1RN VANGL2
SHROOM3 ATXN3 ACTB TERT GLMN BIRC3 FCGRT WIPI1 BARX2 DHRS4 AKR1B1 SLC7A2 ARHGEF19 S100A1 PDZD11 DMC1 EDNRA CCL2 BMP4 CRLF2 SERPINA5 SLC6A1 SOX11 SSNA1 SERPINH1
FSCN2 TLR5 SMUG1 TGFBR1 ACTG1 NECTIN1 TMSB4X ARMC9 S100A4 KLF13 ITGA2 NELFCD DGKD KRT6B ESR1 PRKACB ITGB4 ITGB1 PMVK CHRND CHRNB1 PSPHP1 DOK7 CHRNA1 RAPSN
KRT17 CIB2 MUC12 RASGRP1 VEGFC RSAD2 CRIM1 KLF3 GALNT1 FLAD1 IFI44 KLF8 KLF7 PROM2 LZTS1 LIPI CHURC1 NOD2 PPP1R13L SPRR3 TNNI2 ANXA11 PRDX2 TNNT3 FOXL1
SLPI FLVCR2 ELOVL4 DEFA3 EFEMP2 KRT6A ARHGEF1 PLAA LIPA ST3GAL3 TNFRSF19 MVD PPL CNTN1 CYP4B1 ARHGEF16 APOC1 NTRK3 HMGCS1 SOX18 NCF4 FOXE1 NFKB2 GJB3 UBE2D2
SQLE KRT83 PLOD2 PLXNA1 MC5R REEP5 SYNE1 MVK ADAM17 ST3GAL4 CLDN10 LOXL1 MATN2 HTN1 IRF6 FLNB PLD1 PDIA3 SCD AKR7A3 SSTR4 SLC16A8 TGM2 BCOR DHRS9
SAT1 PLA2G5 PDLIM1 GALNT12 ZMPSTE24 GSTM1 KLK8 KLF11 TCF12 SUMF2 GP5 CA6 PGD IFNL2 MIR221 DEFB104B SPN SREBF1 TPM2 CFTR MACROH2A1 CTSV DECR1 FLT1 MAML1
RIPK4 MIR145 FGF3 NMB SPRY4 YWHAG FBN2 TH DCN EFNB1 TLN1 AP1M2 PLA2R1 MSMB LAMA5 AP2M1 SCG5 GJA8 VHL MAP1LC3B LRP6 LSAMP PLTP EPHB4 CYP20A1
LOX ROBO4 CST4 IL33R CISH PHLPP1 FASN SGSH HMMR PLA2G10 E2F5 HBD RBL2 JUP STS FZD6 XRCC1 DPT CLDN3 RIGI HSD3B1 ACLY SCO1 OGG1 STAT1
AMY2A FCGBP MIR184 TP63 NLRP3 EDA GPR15 TFAP2A POU6F2 LAMC2 REG1A USF1 MIP SPRY2 SFRP1 SUV39H1 YWHAB SKP2 PFN4 MFGE8 VSX1 BBX BIN2 CNMD KLF9
CCL18 IL1R1 CCL17 CHRM3 HEY2 EFNB2 TLR1 HSP90AA1 PPP1R3A COMP DEFA1B FOXO1 DSC2 B4GALNT1 PLK1 TKTL1 PITPNM1 SLC44A2 RAD50 DEFA1 AJAP1 VCL RELB SCYL1 MMP8
